Organism: Mus musculus
Source: Alliance of Genome Resources disease annotations
Evidence codes: TAS traceable author statement

Associated genes (1):
- Umod (uromodulin): implicated, TAS (Tg(Umod*C147W)958Lura) PMID:20472742; TAS (Umod<tm1Kuma>) PMID:15522986

Further genes annotated to more specific terms (6):
- Muc1 (mucin 1, transmembrane)
- Ren2 (renin 2 tandem duplication of Ren1)
- Apoa4 (apolipoprotein A-IV)
- Ren1 (renin 1 structural)
- Sec61a1 (SEC61 translocon subunit alpha 1)
- Hnf1b (HNF1 homeobox B)

Disease: autosomal dominant tubulointerstitial kidney disease
A kidney disease that is characterized by normal urinalysis and slowly progressive chronic kidney disease, usually first noted in the teen years and progressing to end-stage renal disease between the third and seventh decades.
Identifier: DOID:0060062
Synonyms: ADTKD; familial juvenile hyperuricemic nephropathy; FJHN; GCKD; glomerulocystic kidney disease; hereditary interstitial kidney disease
Parent terms: is a autosomal dominant disease; is a hyperuricemia; is a kidney disease
Child terms with annotated genes: autosomal dominant tubulointerstitial kidney disease 2 (1); autosomal dominant tubulointerstitial kidney disease 4 (2); autosomal dominant tubulointerstitial kidney disease 5 (1); autosomal dominant tubulointerstitial kidney disease 6 (1); autosomal dominant tubulointerstitial kidney disease 1 (1); renal cysts and diabetes syndrome (1)
